Organism: Mus musculus
Source: miEAA, miRBase Seed family mature

microRNAs (2):
- mmu-miR-181b-2-3p
- mmu-miR-181b-1-3p

microRNA set: UCACUGA
